# negative regulation of lipid binding (GO:1900131)

Organism: Mus musculus
Source: miEAA, GO Annotations mature

microRNAs (1):
mmu-miR-467b-5p
